AGAGAGG
Homo sapiens, miEAA, miRBase Seed family mature

microRNAs (2):
hsa-miR-6758-5p, hsa-miR-6856-5p
